# COG complex

Organism: Macaca mulatta
Source: Gene Ontology annotations
Aspect: cellular component
Evidence codes: IBA biological aspect of ancestor; IEA electronic annotation

A multisubunit tethering complex of the CATCHR family (complexes associated with tethering containing helical rods) that has a role in tethering vesicles to the Golgi prior to fusion. Composed of 8 subunits COG1-8.

Genes annotated directly (7):
- CDC42 (cell division cycle 42): part of, IEA
- COG1 (component of oligomeric golgi complex 1): part of, IEA
- COG4 (component of oligomeric golgi complex 4): part of, IBA
- COG5 (component of oligomeric golgi complex 5): part of, IEA; IBA
- COG6 (component of oligomeric golgi complex 6): part of, IEA; IBA
- COG8 (component of oligomeric golgi complex 8): part of, IEA
- TMEM115 (transmembrane protein 115): colocalizes with, IEA

Genes annotated directly: part of, IBA; IEA (4):
- COG2 (component of oligomeric golgi complex 2)
- COG3 (component of oligomeric golgi complex 3)
- COG7 (component of oligomeric golgi complex 7)
- F6TW34

Identifier: GO:0017119
Synonyms: conserved oligomeric Golgi complex; Golgi transport complex
Parent terms: is a vesicle tethering complex; part of Golgi apparatus
